Compound: BMS-777607
Species: Homo sapiens
Database: Probes & Drugs

Targets (24):
- ABL1 (ABL proto-oncogene 1, non-receptor tyrosine kinase): biochemical pActivity 6.28
- MAP4K2 (mitogen-activated protein kinase kinase kinase kinase 2): biochemical pActivity 5.68
- NTRK1 (neurotrophic receptor tyrosine kinase 1): biochemical pActivity 6.54
- DDR2 (discoidin domain receptor tyrosine kinase 2): biochemical pActivity 7.19
- MAP2K5 (mitogen-activated protein kinase kinase 5): biochemical pActivity 5.68
- KDR (kinase insert domain receptor): biochemical pActivity 6.75
- AURKB (aurora kinase B): biochemical pActivity 7.11
- MERTK (MER proto-oncogene, tyrosine kinase): inhibitor; biochemical pActivity 7.85
- DDR1 (discoidin domain receptor tyrosine kinase 1): biochemical pActivity 7.41
- FRK (fyn related Src family tyrosine kinase): biochemical pActivity 6.48
- NTRK2 (neurotrophic receptor tyrosine kinase 2): biochemical pActivity 6.72
- ABL2 (ABL proto-oncogene 2, non-receptor tyrosine kinase): biochemical pActivity 5.82
- MET (MET proto-oncogene, receptor tyrosine kinase): inhibitor; biochemical pActivity 8.41; cellular pActivity 7.33; drug target
- FLT3 (fms related receptor tyrosine kinase 3): biochemical pActivity 7.8
- PRKACA (protein kinase cAMP-activated catalytic subunit alpha): biochemical pActivity 6.26
- PLK4 (polo like kinase 4): biochemical pActivity 6.52
- PDGFRA (platelet derived growth factor receptor alpha): biochemical pActivity 7.55
- LCK (LCK proto-oncogene, Src family tyrosine kinase): biochemical pActivity 6.92
- AXL (AXL receptor tyrosine kinase): inhibitor; biochemical pActivity 8.96; cellular pActivity 6.82
- KIT (KIT proto-oncogene, receptor tyrosine kinase): biochemical pActivity 6.84
- TYRO3 (TYRO3 protein tyrosine kinase): inhibitor; biochemical pActivity 8.37; cellular pActivity 6.82
- RET (ret proto-oncogene): biochemical pActivity 6.23
- MST1R (macrophage stimulating 1 receptor): inhibitor; biochemical pActivity 8.74; cellular pActivity 7.78
- PDE4D (phosphodiesterase 4D): biochemical pActivity 5.61
